Organism: Homo sapiens
Source: Harmonizome dataset DisGeNET Gene-Disease Associations
Set type: disease
Association: gene-disease associations curated from genetic association studies
Measurement: genetic association by data aggregation from genome-wide association and other genetic association studies

Genes (8):
ACHE, EDNRB, GAL, RET, SOX10, SPRY2, TLX1, TLX2

Gene list: Neuronal Intestinal Dysplasia
Link: https://www.disgenet.org/browser/0/1/0/C1832589
